Organism: Homo sapiens
Source: ChEA3, ARCHS4 co-expression library
Content: the 300 genes whose expression follows the factor's most closely across public RNA-seq samples

Co-expressed genes (300):
CCDC122, FAM228B, MCF2L2, CFAP69, INTU, FAM221A, ZNF471, HTN1, KCNV1, ZBTB8B, WTIP, ZNF793, PCDHA4, GALR1, CA5A, SHISA9, RPAP2, TMEM212, CCDC125, SPATA6L, OLA1P3, FBXO15, TIGD1, KIR3DX1, PKD1L2,
FRK, CCDC169, GADL1, ZNF713, ADAMTSL3, TCF23, ASB3, AP4S1, ACOT11, CYP46A1, ZNF891, AKR1B15, CYB5R5, UNC80, ASPA, NXNL2, KCNB1, CCDC30, NPFFR1, MPV17L, ZNF382, ODF2L, WDPCP, ABCA9, ADAM32,
U2AF2, TMC2, ZNF774, ZNF670-ZNF695, CCDC144A, EPPIN, CLN5, FGF13, ZNF37BP, TPH2, SZRD1, GSTO2, FSIP2, OR7D2, APH1A, HCAR1, DYNAP, TRIM73, ZDHHC15, MGAT4C, MYLK3, ZNF506, HNRNPA1P54, ZNF519, ZSCAN30,
MIPOL1, RILPL1, TSLIG3C, EFCAB6, TTC7B, MAGI2, KIF6, IGFL4, ISY1-RAB43, ZNF556, ACBD7, TCAF2, ZNF674, GPR137C, PPP5D1P, TOGARAM2, TRMT9B, LRRC57, ZNF562, ZNF37A, SLC14A2, KCTD19, KIAA1328, GTF2IRD2, INO80C,
RNFT2, MORN3, TEX9, POU5F2, HYKK, EFCAB3, RPS6KA5, LRRC59, RAB35, ZNF850, MOGS, ZNF665, LHFPL5, SLC35E3, OPRD1, ASTN2, GANAB, IZUMO2, ZBTB8A, HDGF, PCDHB1, REXO1L1P, UPF1, SLC9A4, EFCAB12,
ZNF716, TLCD2, ATP9B, CFAP92, RAB1B, FOXL2NB, CYSLTR1, LINC02210, CROCCP3, ZNF431, STK33, CDKL5, TMEM266, C5AR2, FAM227A, CCDC90B, CATSPERG, POTEC, SRD5A1, NPAP1, PDZD7, BCAS4, WDR1, ORC4, ZNF8,
SPTLC3, EIF4G1, GTF2IP7, ZNF445, DMAC2L, GK5, CYP27C1, WFDC1, F2RL3, PATE4, SLC22A25, EYS, ZNF829, GLB1L3, ADGRD2, ZNF383, SDF4, HNRNPL, TRAF7, BAG6, HTRA4, NUGGC, AGO3, NOS1, HELB,
PDCD6IPP2, PRPF19, INPPL1, TCTN1, NOP9, KCNE4, NACC1, MOGAT3, TMEM182, AKT1, MRPS17P1, LASP1, ZNF26, CA5B, LDHAL6CP, ZNF483, GLIPR1L2, PCDHA9, CATSPER2, KIAA2012, GRAMD4P3, TRAPPC3L, TMEM105, TCEANC2, RAB5C,
TMEM192, TMEM213, ATP1A4, P4HB, SLC7A14, ZNF785, ZNF99, FLII, NELFB, RIMS2, NUCB1, CCDC144BP, ZNF814, PDE4C, CAPS2, PRKCSH, PLEKHD1, ZDHHC5, POLN, BLTP2, ZNF626, MYT1L, YKT6, HERC2P8, RGPD5,
PRDM5, STPG1, SEC61A1, HERC2P5, INSL6, PAAF1, ICA1L, APOL4, HTN3, TRIM72, ZNF605, CFAP221, SEPTIN14, ANKLE1, HINFP, CNKSR3, SLC27A5, WHAMMP3, PTGR2, KCNJ5, ANKRD20A19P, XKR9, SEPTIN9, DDHD1, GNB2,
MAS1, ATP10B, XKR4, PLA2G4C, FAM153CP, FAM120A, DELEC1, SMG5, FRRS1L, SLFN12L, PRR19, RAD23B, B4GALNT2, ATXN7L3, PES1, ABCC9, DISP2, ZNF320, DNAL1, PCDHGA6, NMNAT1, PGBD4, HNRNPUL1, CHRNA7, EPB41L4A,
ZNF568, MGAT4B, PCBD2, ZNF554, PPP6R1, RDH16, PSPN, PCDHGA8, LRRC74B, EFHC1, P2RX5-TAX1BP3, TSPAN10, SPIRE2, GYG2P1, SCART1, SPINK9, HLA-L, GNRHR2, GOLGA8B, ZBTB3, SHC4, CFAP54, ZNF385C, FER1L5, ZFP14

Transcription factor: ZNF667 (zinc finger protein 667)
